Limb scalp and skull defects
Homo sapiens, Enrichr library Rare Diseases AutoRIF ARCHS4 Predictions

Set type: genes associated with a disease
Resource: https://amp.pharm.mssm.edu/geneshot/

Genes (200):
ABCC1, ABL1, AC255361.1, ACTN4, ACVRL1, ADGRA2, ADGRF5, AFAP1L1, AKT1, ANAPC2, ANKRD52, ANO6, AP3D1, APH1A, APLN, ARFGAP1, ARHGAP31, ARHGEF11, ARHGEF15, ARHGEF17, ARHGEF2, ATN1, BCAR1, BCL6B, BLTP2,
CARM1, CD81, CD93, CDC42BPB, CDH5, CHMP4B, CHPF2, CIC, CLCN7, CLEC14A, CNOT12, COL18A1, COL4A1, COL4A2, CTNNA1, CTNND1, CYFIP1, DAPK3, DCHS1, DNM2, DOCK4, DOCK6, DOT1L, ECE1, EHD4,
ENG, EPAS1, EPHB4, ERF, FBXL19, FLII, FLNA, FLNB, FLT1, FLT4, FMNL3, FOSL2, FSCN1, FURIN, GAK, GATAD2A, GJA4, GNA12, GNAI2, GNS, GPR107, GRAMD1A, HDAC7, HDLBP, HSPG2,
HTT, HYAL2, ICAM1, INF2, INPPL1, INTS1, ITGB5, JCAD, KDM5C, KDR, KIF1C, LAMA4, LAMB1, LAMB2, LAMC1, LAMP1, LRP1, LYVE1, MAFK, MAN2B1, MAP3K6, MAPKAPK2, MCAM, MGAT1, MICALL1,
MINK1, MMP14, MMRN2, MOGS, MPRIP, MYH9, MYO1C, MYO1E, MYO9B, NACC1, NCOR2, NDST1, NECTIN2, NFE2L1, NFKB2, NIBAN2, NID1, NRP2, NUCB1, NUMA1, PALM2AKAP2, PCDH12, PDGFB, PECAM1, PFKFB3,
PHRF1, PIEZO1, PIM3, PIP5K1C, PLCB3, PLEKHM2, PLXNA1, PLXNB2, PLXND1, PNPLA6, PPARD, PPP1R12C, PTPRB, PXDC1, PXDN, RAB35, RAPGEF1, RASIP1, ROBO4, RRBP1, SASH1, SBF1, SBNO2, SCAF1, SDF4,
SEC61A1, SELENON, SEPTIN9, SERPINH1, SH3PXD2B, SHC1, SIN3B, SKI, SLC12A4, SLC4A2, SLC9A1, SMAD7, SMG5, SMTN, SNX33, SOX18, SPHK1, SPSB1, SPTBN1, SRC, STRN4, SUPT6H, SZRD1, TANC1, TAOK2,
TBC1D2B, TGFBR2, TIE1, TJP2, TLN1, TMBIM1, TMEM127, TMEM259, TMEM63B, TNIP1, TNRC18, TNS1, TNS2, TNS3, TPM4, TRIP10, TTYH3, UNC5B, UPF1, VWF, WDR1, ZC3H7B, ZDHHC5, ZNF710, ZSWIM8
